Organism: Homo sapiens
Source: DSigDB
Evidence: PubChem bioassay activity

Targets (13):
- CYP3A4 (cytochrome P450 family 3 subfamily A member 4): Potency 0.3981 uM
- NPY1R (neuropeptide Y receptor Y1)
- GMNN (geminin DNA replication inhibitor): Potency 11.5821 uM
- NPY2R (neuropeptide Y receptor Y2)
- BAZ2B (bromodomain adjacent to zinc finger domain 2B): Potency 22.3872 uM
- TAAR1 (trace amine associated receptor 1)
- TDP1 (tyrosyl-DNA phosphodiesterase 1): Potency 11.5821 uM; Potency 18.3564 uM
- DRD1 (dopamine receptor D1)
- HSP90AA1 (heat shock protein 90 alpha family class A member 1): AC50_uM 0.195 uM
- PPP1CA (protein phosphatase 1 catalytic subunit alpha)
- KCNK3 (potassium two pore domain channel subfamily K member 3)
- KCNQ1 (potassium voltage-gated channel subfamily Q member 1)
- IDH1 (isocitrate dehydrogenase (NADP(+)) 1): Potency 12.9953 uM

Compound: Miconazole nitrate
